Organism: Gallus gallus
Source: Gene Ontology annotations
Aspect: biological process
Further genes annotated only to more specific terms: 530
Evidence codes: IBA biological aspect of ancestor; IEA electronic annotation

Genes annotated directly (3):
- PANX1 (pannexin 1): involved in, IEA; IBA
- PANX2 (pannexin 2): involved in, IEA; IBA
- PANX3 (pannexin 3): involved in, IEA; IBA

Genes annotated directly: involved in, IEA (35):
- A0A8V0Y8D1
- ATP7A (ATPase, Cu++ transporting, alpha polypeptide)
- ATP7B (ATPase copper transporting beta)
- CALHM1 (calcium homeostasis modulator 1)
- GRIN1 (glutamate ionotropic receptor NMDA type subunit 1)
- HCN4 (hyperpolarization activated cyclic nucleotide gated potassium channel 4)
- LOC100859230 (putative cation exchanger C521.04c-like)
- LOC101748084 (natterin-3-like)
- LOC422276 (sodium/hydrogen exchanger 2-like)
- PKD2L1 (polycystin 2 like 1, transient receptor potential cation channel)
- SLC30A1 (solute carrier family 30 member 1)
- SLC30A10 (solute carrier family 30 member 10)
- SLC30A2 (solute carrier family 30 member 2)
- SLC30A3 (solute carrier family 30 member 3)
- SLC30A4 (solute carrier family 30 member 4)
- SLC30A5 (solute carrier family 30 member 5)
- SLC30A6 (solute carrier family 30 member 6)
- SLC30A7 (solute carrier family 30 member 7)
- SLC30A8 (solute carrier family 30 member 8)
- SLC30A9 (solute carrier family 30 member 9)
- SLC41A1 (solute carrier family 41 member 1)
- SLC41A2 (solute carrier family 41 member 2)
- SLC41A3 (solute carrier family 41 member 3)
- SLC9A1 (solute carrier family 9 member A1)
- SLC9A2 (solute carrier family 9 member A2)
- SLC9A3 (solute carrier family 9 member A3)
- SLC9A4 (solute carrier family 9 member A4)
- SLC9A5 (solute carrier family 9 member A5)
- SLC9A6 (solute carrier family 9 member A6)
- SLC9A7 (solute carrier family 9 member A7)
- SLC9A8 (solute carrier family 9 member A8)
- SLC9A9 (solute carrier family 9 member A9)
- SLC9B2 (solute carrier family 9 member B2)
- TMCO3 (transmembrane and coiled-coil domains 3)
- TMEM63C (transmembrane protein 63C)

GO term: monoatomic cation transport
The directed movement of a monoatomic cation, into, out of or within a cell, or between cells, by means of some agent such as a transporter or pore. Monatomic cations (also called simple cations) are positively charged ions consisting of exactly one atom.
Identifier: GO:0006812
Parent terms: is a monoatomic ion transport
Child terms with annotated genes: metal ion transport (463); monoatomic cation transmembrane transport (517)
